# DYRK1A (dual specificity tyrosine phosphorylation regulated kinase 1A)

Organism: Homo sapiens
Source: PTMsigDB
Category: kinase substrate sites from in vitro kinase-to-phosphosite screens

Substrates and sites (116):
- ABLIM1 (actin binding LIM protein 1): S115
- ACSS2 (acyl-CoA synthetase short chain family member 2): S30
- AFAP1 (actin filament associated protein 1): S265
- AHNAK (AHNAK nucleoprotein): S93
- AKT1 (AKT serine/threonine kinase 1): S62
- AKT1S1 (AKT1 substrate 1): S82
- ARFGAP1 (ARF GTPase activating protein 1): S343
- ARHGAP12 (Rho GTPase activating protein 12): T230
- ATN1 (atrophin 1): S101
- BAG3 (BAG cochaperone 3): S173
- BET1L (Bet1 golgi vesicular membrane trafficking protein like): S9
- BIN1 (bridging integrator 1): S267
- C11orf58 (chromosome 11 open reading frame 58): S17
- CAMSAP1 (calmodulin regulated spectrin associated protein 1): S285
- CAMSAP2 (calmodulin regulated spectrin associated protein family member 2): S1294
- CARHSP1 (calcium regulated heat stable protein 1): S32; S41
- CBFB (core-binding factor subunit beta): S173
- CDK13 (cyclin dependent kinase 13): S383
- CEP44 (centrosomal protein 44): S331
- CHERP (calcium homeostasis endoplasmic reticulum protein): S815
- CKB (creatine kinase B): T35
- CNOT12 (CCR4-NOT transcription complex subunit 12): S1383; S1385; S498; S601; T501
- COPG1 (coat protein complex I subunit gamma 1): T37
- CTTN (cortactin): S417; T399; T401
- DBN1 (drebrin 1): T346
- DCP1A (decapping mRNA 1A): S487
- DDX1 (DEAD-box helicase 1): S481
- DDX20 (DEAD-box helicase 20): S703
- DIDO1 (death inducer-obliterator 1): T1469
- DNPH1 (2'-deoxynucleoside 5'-phosphate N-hydrolase 1): S169
- DYNC1LI1 (dynein cytoplasmic 1 light intermediate chain 1): S516
- DYRK1A (dual specificity tyrosine phosphorylation regulated kinase 1A): S739; S749; T742
- EIF2A (eukaryotic translation initiation factor 2A): S478; T487
- EIF4B (eukaryotic translation initiation factor 4B): T205
- EML4 (EMAP like 4): S146; T899
- FADD (Fas associated via death domain): S194; S197
- FAM120A (family with sequence similarity 120 member A): T945
- FKBP10 (FKBP prolyl isomerase 10): S35
- FKBP4 (FKBP prolyl isomerase 4): S15
- FNBP1L (formin binding protein 1 like): S443
- GATAD2A (GATA zinc finger domain containing 2A): S100
- GLCCI1 (glucocorticoid induced 1): S105; S108
- GSPT1 (G1 to S phase transition 1): S62
- GTF2F1 (general transcription factor IIF subunit 1): T389
- GTPBP1 (GTP binding protein 1): S8; S12; S6
- HNRNPU (heterogeneous nuclear ribonucleoprotein U): S252
- IRF2BP2 (interferon regulatory factor 2 binding protein 2): S175
- JPH1 (junctophilin 1): S413
- JUNB (JunB proto-oncogene, AP-1 transcription factor subunit): S259; T255
- KDM3B (lysine demethylase 3B): S779
- KTI12 (KTI12 chromatin associated homolog): S184
- LIMCH1 (LIM and calponin homology domains 1): S58; T56
- LPIN1 (lipin 1): S438
- MAP3K2 (mitogen-activated protein kinase kinase kinase 2): S164
- MAP7D1 (MAP7 domain containing 1): S116; S331
- MARCKSL1 (MARCKS like 1): T122
- MKI67 (marker of proliferation Ki-67): S2105
- MOCOS (molybdenum cofactor sulfurase): S530
- MPST (mercaptopyruvate sulfurtransferase): S15; S17
- NDRG3 (NDRG family member 3): S272
- NIFK (nucleolar protein interacting with the FHA domain of MKI67): T234; T238
- NMD3 (NMD3 ribosome export adaptor): S462
- NSUN2 (NOP2/Sun RNA methyltransferase 2): S716
- NUMB (NUMB endocytic adaptor protein): S332
- O15320-8: S437; S442; S555
- PABIR1 (PP2A Aalpha (PPP2R1A) and B55A (PPP2R2A) interacting phosphatase regulator 1): S143; S147
- PAFAH1B3 (platelet activating factor acetylhydrolase 1b catalytic subunit 3): T12
- PARD3 (par-3 family cell polarity regulator): S962
- PCNP (PEST proteolytic signal containing nuclear protein): T139
- PDLIM1 (PDZ and LIM domain 1): S90
- PITPNC1 (phosphatidylinositol transfer protein cytoplasmic 1): S255
- PLIN3 (perilipin 3): S163
- PRP4K (pre-mRNA processing factor kinase PRP4K): S580
- PRRC2C (proline rich coiled-coil 2C): T2682
- PSMC3 (proteasome 26S subunit, ATPase 3): S376
- PXN (paxillin): S302; S303
- RAMAC (RNA guanine-7 methyltransferase activating subunit): S36
- RANBP3 (RAN binding protein 3): T295
- RERE (arginine-glutamic acid dipeptide repeats): S679
- RPS20 (ribosomal protein S20): T9
- RPS3 (ribosomal protein S3): T221
- RPS6KA3 (ribosomal protein S6 kinase A3): S715
- RWDD4 (RWD domain containing 4): S28
- SCRIB (scribble planar cell polarity protein): S1448; S504
- SETD1A (SET domain containing 1A, histone lysine methyltransferase): S470
- SGTA (small glutamine rich tetratricopeptide repeat co-chaperone alpha): T81
- SH3PXD2A (SH3 and PX domains 2A): S850
- SHTN1 (shootin 1): S532; S494; T537
- SLC7A6OS (solute carrier family 7 member 6 opposite strand): S302
- SMC4 (structural maintenance of chromosomes 4): S41
- SNIP1 (Smad nuclear interacting protein 1): S35
- SNW1 (SNW domain containing 1): S224; S234
- SON (SON DNA and RNA binding protein): S94
- SPTBN1 (spectrin beta, non-erythrocytic 1): T2195
- SQSTM1 (sequestosome 1): S24; S28
- SRRM2 (serine/arginine repetitive matrix 2): S2694; S351; S2398; T367
- SRSF6 (serine and arginine rich splicing factor 6): S301; S303; S299
- SRSF9 (serine and arginine rich splicing factor 9): S211; S216
- SUGT1 (SGT1 assembly cochaperone of MIS12 kinetochore complex): S249
- SYNM (synemin): S1044
- TACC2 (transforming acidic coiled-coil containing protein 2): S590
- TANC1 (tetratricopeptide repeat, ankyrin repeat and coiled-coil containing 1): S270
- TJP1 (tight junction protein 1): S912
- TJP2 (tight junction protein 2): S943
- TMPO (thymopoietin): T74
- TOMM70 (translocase of outer mitochondrial membrane 70): S91
- TRIM25 (tripartite motif containing 25): S100
- TXLNG (taxilin gamma): S97
- UBAP2L (ubiquitin associated protein 2 like): S470
- USP20 (ubiquitin specific peptidase 20): T377
- WAPL (WAPL cohesin release factor): S221; S223
- WDR44 (WD repeat domain 44): S561
- WNK1 (WNK lysine deficient protein kinase 1): S1014
- YTHDC1 (YTH N6-methyladenosine RNA binding protein C1): S308
- ZEB1 (zinc finger E-box binding homeobox 1): S637; T635
- ZRANB2 (zinc finger RANBP2-type containing 2): S307; S310
